GO term: spine synapse
Species: Mus musculus
Database: Gene Ontology annotations
Description: A type of synapse occurring between an axon and a dendritic spine.
Identifier: GO:0106033
Synonyms: dendritic spine synapse
Parent terms: is a asymmetric synapse
Aspect: cellular component
Evidence codes: ISO sequence orthology

Genes annotated directly (3):
- Gria2 (glutamate receptor, ionotropic, AMPA2 (alpha 2)): located in, ISO
- Dock4 (dedicator of cytokinesis 4): located in, ISO
- Grip1 (glutamate receptor interacting protein 1): located in, ISO
